Organism: Rattus norvegicus
Source: Alliance of Genome Resources disease annotations
Evidence codes: IEA electronic annotation

Associated genes (1):
- Klhl15 (kelch-like family member 15): implicated via orthology, IEA based on KLHL15 (Hsa)

Disease: non-syndromic X-linked intellectual disability 103
A non-syndromic X-linked intellectual disability characterized by intellectual disability and facial feature anomalies that has material basis in hemizygous mutation in the KLHL15 gene on chromosome Xp22.11.
Identifier: DOID:0112020
Synonyms: INTELLECTUAL DISABILITY, X-LINKED 103; KLHL15-RELATED CONDITION; MRX103; XLID103; X-linked intellectual developmental disorder 103; X-linked mental retardation 103
Parent terms: is a non-syndromic X-linked intellectual disability; is a X-linked recessive disease
